Organism: Homo sapiens
Source: DisGeNET, all sources
Class: Disease or Syndrome

Score 0.1 to 0.3 (13):
ATRX, CD3D, CD3E, CD247, DAXX, CIITA, MYO5B, RAG1, RAG2, RFX5, RFXAP, SDHD, RFXANK

Score below 0.1, mostly text-mined (1):
EPCAM

Disease: Protracted diarrhea
UMLS: C0473133
